Set: TG(14:1(9Z)/20:5(5Z,8Z,11Z,14Z,17Z)/22:4(7Z,10Z,13Z,16Z))
Species: Homo sapiens
Database: Harmonizome dataset HMDB Metabolites of Enzymes
Link: http://www.hmdb.ca/metabolites/HMDB48336
Set type: metabolite
Association: protein-metabolite associations by manual literature curation
Measurement: association by literature curation

Genes (34):
- APOA1 (apolipoprotein A1)
- APOA4 (apolipoprotein A4)
- APOA5 (apolipoprotein A5)
- APOB (apolipoprotein B)
- APOC3 (apolipoprotein C3)
- APOE (apolipoprotein E)
- CD36 (CD36 molecule (CD36 blood group))
- CEL (carboxyl ester lipase)
- CES1 (carboxylesterase 1)
- CETP (cholesteryl ester transfer protein)
- CPT1A (carnitine palmitoyltransferase 1A)
- CPT1B (carnitine palmitoyltransferase 1B)
- CPT2 (carnitine palmitoyltransferase 2)
- DGAT1 (diacylglycerol O-acyltransferase 1)
- DGAT2 (diacylglycerol O-acyltransferase 2)
- LIPA (lipase A, lysosomal acid type)
- LIPC (lipase C, hepatic type)
- LIPE (lipase E, hormone sensitive type)
- LIPF (lipase F, gastric type)
- LIPG (lipase G, endothelial type)
- LPL (lipoprotein lipase)
- MGLL (monoglyceride lipase)
- MOGAT1 (monoacylglycerol O-acyltransferase 1)
- MOGAT2 (monoacylglycerol O-acyltransferase 2)
- MOGAT3 (monoacylglycerol O-acyltransferase 3)
- MTTP (microsomal triglyceride transfer protein)
- P4HB (prolyl 4-hydroxylase subunit beta)
- PLB1 (phospholipase B1)
- PNLIP (pancreatic lipase)
- PNLIPRP1 (pancreatic lipase related protein 1)
- PNLIPRP2 (pancreatic lipase related protein 2 (gene/pseudogene))
- PNPLA3 (patatin like domain 3, 1-acylglycerol-3-phosphate O-acyltransferase)
- PNPLA4 (patatin like domain 4, phospholipase and triacylglycerol lipase)
- SLC27A1 (solute carrier family 27 member 1)
